Organism: Mus musculus
Source: Gene Ontology annotations
Aspect: biological process
Evidence codes: IBA biological aspect of ancestor; IDA direct assay; IEA electronic annotation; IMP mutant phenotype; ISO sequence orthology

Genes annotated directly (15):
- Ang2 (angiogenin, ribonuclease A family, member 2): involved in, IDA PMID:25313067
- Clcnkb (chloride channel, voltage-sensitive Kb): involved in, IMP PMID:34499620
- Cldn13 (claudin 13): involved in, IBA
- Cldn16 (claudin 16): involved in, IMP PMID:17442678
- Cldn19 (claudin 19): involved in, IMP PMID:19706394
- Cldn4 (claudin 4): involved in, IMP PMID:20921420; IBA
- Gnas (GNAS complex locus): involved in, IBA; ISO
- Kcnq1 (potassium voltage-gated channel, subfamily Q, member 1): involved in, IMP PMID:16314573
- Klhl3 (kelch-like 3): involved in, IMP PMID:24821705
- Nherf1 (NHERF family PDZ scaffold protein 1): involved in, IMP PMID:12169661; IMP PMID:16987995
- Prkaca (protein kinase, cAMP dependent, catalytic, alpha): involved in, IBA; IEA
- Pth (parathyroid hormone): involved in, IBA; IEA
- Pth1r (parathyroid hormone 1 receptor): involved in, IDA PMID:28373577; IMP PMID:28373577; IBA
- Slc15a2 (solute carrier family 15 (H+/peptide transporter), member 2): involved in, IMP (has target start location blood; has target end location kidney; has input dipeptide) PMID:17452417
- Trpv5 (transient receptor potential cation channel, subfamily V, member 5): involved in, IBA; IEA; ISO

Further genes annotated to more specific terms (42):
Agt, Amn, Aqp1, Aqp3, Aqp4, Aqp7, Avp, Avpr2, Cd2ap, Comt, Ctns, Cul3, Dab2, Edn1, Ednra, Ednrb, Fabp1, Gsn, Guca2b, Has2, Hnf1a, Hyal2, Kcnj1, Kirrel1, Maged2,
Mllt6, Oxsr1, Ppp3ca, Prkca, Rhpn1, Sctr, Slc12a1, Slc12a3, Slc5a1, Slc5a2, Slc5a4a, Slc5a4b, Slc6a18, Stk39, Umod, Wnk3, Wnk4

GO term: renal absorption
A renal system process in which water, ions, glucose and proteins are taken up from the collecting ducts, glomerulus and proximal and distal loops of the nephron. In non-mammalian species, absorption may occur in related structures (e.g. protein absorption is observed in nephrocytes in Drosophila, see PMID:23264686).
Identifier: GO:0070293
Synonyms: nephron absorption; renal reabsorption
Parent terms: is a renal system process
Child terms with annotated genes: renal D-glucose absorption (6); renal sodium ion absorption (19); renal water absorption (11); renal protein absorption (10); renal phosphate ion absorption (2); renal amino acid absorption (1)
